# autosomal recessive nonsyndromic deafness

Organism: Xenopus laevis
Source: Alliance of Genome Resources disease annotations
Evidence codes: IEA electronic annotation

A nonsyndromic deafness characterized by an autosomal recessive inheritance mode.

Associated genes (2):
- cdh23.L (cadherin-related 23 L homeolog): implicated via orthology, IEA based on CDH23 (Hsa)
- cdh23.S (cadherin-related 23 S homeolog): implicated via orthology, IEA based on CDH23 (Hsa)

Further genes annotated to more specific terms (128):
adcy1.L adcy1.S afg2b.L bdp1.L bdp1.S cdc14a.L cdc14a.S cib2.L cib2.S cldn14.L cldn14.S clic5.L clic5.S clrn2.L clrn2.S coch.L coch.S dcdc2.L dcdc2.S elmod3.S eps8.L eps8.S eps8l2.L eps8l2.S espn.L
espn.S esrp1.L esrp1.S esrrb.L foxi1.L foxi1.S gab1.L gab1.S gas2.L gas2.S gipc3.L gipc3.S gjb2.L gjb2.S gjb3.L gjb3.S gpr156.S grap.L grap.S grxcr1.L grxcr1.S grxcr2.L grxcr2.S hgf.L hgf.S
ildr1.L ildr1.S kars1.L kars1.S kcnj10.L kcnj10.S lhfpl5.L loxhd1.L loxhd1.S marveld2.L met.L met.S minar2.L minar2.S mpzl2.L myo3a.L myo6.L myo6.S myo7a.L nars2.L nars2.S otoa.L otof.L otof.S otogl.L
pcdh15.L pcdh15.S pdzd7.L pjvk.L pjvk.S pkhd1l1.L pnpt1.S ppip5k2.L ptprq.L ptprq.S rdx.L rdx.S ripor2.L ripor2.S ror1.L ror1.S s1pr2.L s1pr2.S serpinb6.L slc26a4.2.L slc26a4.2.S slc26a4.3.L slc26a4.3.S slc26a4.L slc26a4.S
slc26a5.L slc26a5.S spns2.L spns2.S strc.L tbc1d24.2.L tbc1d24.2.S tbc1d24.L tecta.L tecta.S tmc1.L tmem132e.L tmem132e.S tmie.L tmprss3.L tmtc4.L tprn.L tprn.S triobp.L triobp.S tspear.L tspear.S ush1c.L ush1c.S wbp2.L
wbp2.S whrn.L whrn.S

Identifier: DOID:0050565
Synonyms: autosomal recessive deafness; AUTOSOMAL RECESSIVE NON-SYNDROMIC SENSORINEURAL DEAFNESS TYPE DFNB; NON-SYNDROMIC AUTOSOMAL RECESSIVE HEARING LOSS
Parent terms: is a nonsyndromic deafness; is a autosomal recessive disease; is a sensorineural hearing loss
Child terms with annotated genes: autosomal recessive nonsyndromic deafness 125 (2); autosomal recessive nonsyndromic deafness 122 (1); autosomal recessive nonsyndromic deafness 117 (2); autosomal recessive nonsyndromic deafness 119 (1); autosomal recessive nonsyndromic deafness 120 (2); autosomal recessive nonsyndromic deafness 121 (1); autosomal recessive nonsyndromic deafness 124 (1); autosomal recessive nonsyndromic deafness 106 (2); autosomal recessive nonsyndromic deafness 107 (2); autosomal recessive nonsyndromic deafness 108 (2); autosomal recessive nonsyndromic deafness 101 (2); autosomal recessive nonsyndromic deafness 102 (2); autosomal recessive nonsyndromic deafness 103 (2); autosomal recessive nonsyndromic deafness 104 (2); autosomal recessive nonsyndromic deafness 12 (2); autosomal recessive nonsyndromic deafness 15 (2); autosomal recessive nonsyndromic deafness 16 (1); autosomal recessive nonsyndromic deafness 18A (2); autosomal recessive nonsyndromic deafness 1A (4); autosomal recessive nonsyndromic deafness 2 (1); autosomal recessive nonsyndromic deafness 21 (2); autosomal recessive nonsyndromic deafness 22 (1); autosomal recessive nonsyndromic deafness 23 (2); autosomal recessive nonsyndromic deafness 24 (2); autosomal recessive nonsyndromic deafness 25 (2); autosomal recessive nonsyndromic deafness 26 (2); autosomal recessive nonsyndromic deafness 28 (2); autosomal recessive nonsyndromic deafness 29 (2); autosomal recessive nonsyndromic deafness 30 (1); autosomal recessive nonsyndromic deafness 31 (2); autosomal recessive nonsyndromic deafness 32 (2); autosomal recessive nonsyndromic deafness 35 (1); autosomal recessive nonsyndromic deafness 36 (2); autosomal recessive nonsyndromic deafness 37 (2); autosomal recessive nonsyndromic deafness 39 (2); autosomal recessive nonsyndromic deafness 4 (10); autosomal recessive nonsyndromic deafness 42 (2); autosomal recessive nonsyndromic deafness 44 (2); autosomal recessive nonsyndromic deafness 48 (2); autosomal recessive nonsyndromic deafness 49 (1); autosomal recessive nonsyndromic deafness 59 (2); autosomal recessive nonsyndromic deafness 6 (1); autosomal recessive nonsyndromic deafness 61 (2); autosomal recessive nonsyndromic deafness 66 (2); autosomal recessive nonsyndromic deafness 67 (1); autosomal recessive nonsyndromic deafness 68 (2); autosomal recessive nonsyndromic deafness 7 (1); autosomal recessive nonsyndromic deafness 70 (1); autosomal recessive nonsyndromic deafness 77 (2); autosomal recessive nonsyndromic deafness 79 (2); autosomal recessive nonsyndromic deafness 8 (1); autosomal recessive nonsyndromic deafness 84A (2); autosomal recessive nonsyndromic deafness 84B (1); autosomal recessive nonsyndromic deafness 86 (3); autosomal recessive nonsyndromic deafness 88 (1); autosomal recessive nonsyndromic deafness 89 (2); autosomal recessive nonsyndromic deafness 9 (2); autosomal recessive nonsyndromic deafness 91 (1); autosomal recessive nonsyndromic deafness 97 (2); autosomal recessive nonsyndromic deafness 98 (2)
